mammary gland bud elongation
Mus musculus, Gene Ontology annotations

The process in which the mammary gland bud grows along its axis.

Identifier: GO:0060649
Parent terms: is a developmental growth involved in morphogenesis; part of mammary gland bud morphogenesis
Aspect: biological process
Evidence codes: IMP mutant phenotype

Genes annotated directly (1):
- Pthlh (parathyroid hormone-like peptide): acts upstream of or within, IMP (occurs in mammary gland) PMID:9477327
